Sonic Hedgehog Signaling in Neuroblastoma
Homo sapiens, Enrichr library Elsevier Pathway Collection

Set type: genes taking part in a curated pathway
Resource: http://www.transgene.ru/disease-pathways/

Genes (21):
PDGFRA, CCND1, GLI2, SHH, MTOR, GNAI1, PAX6, AKT1, SUFU, GLI3, NKX2-2, IGF2, MYCN, PTCH1, BCL2, GLI1, GSK3B, SMO, JUP, CCNB1, CCND2
